Organism: Homo sapiens
Source: Probes & Drugs

Targets (40):
- ALDH1A1 (aldehyde dehydrogenase 1 family member A1): biochemical pActivity 4.8
- ALOX15 (arachidonate 15-lipoxygenase): biochemical pActivity 4.8
- AMPC: biochemical pActivity 5.25
- APEX1 (apurinic/apyrimidinic endodeoxyribonuclease 1): biochemical pActivity 4.45
- BLM (BLM RecQ like helicase): biochemical pActivity 4.35
- CA12 (carbonic anhydrase 12): inhibitor; biochemical pActivity 5.05
- CA13 (carbonic anhydrase 13): biochemical pActivity 4.91
- CA14 (carbonic anhydrase 14): biochemical pActivity 4.31
- CA15: biochemical pActivity 4.99
- CA2 (carbonic anhydrase 2): inhibitor; biochemical pActivity 5.0
- CA3 (carbonic anhydrase 3): biochemical pActivity 4.89
- CA4 (carbonic anhydrase 4): inhibitor; biochemical pActivity 4.96
- CA5A (carbonic anhydrase 5A): biochemical pActivity 4.26
- CA5B (carbonic anhydrase 5B): biochemical pActivity 5.38
- CYP3A4 (cytochrome P450 family 3 subfamily A member 4): biochemical pActivity 5.0
- EGFR (epidermal growth factor receptor): cellular pActivity 4.58
- FYN (FYN proto-oncogene, Src family tyrosine kinase): cellular pActivity 4.76
- GMNN (geminin DNA replication inhibitor): biochemical pActivity 4.95
- HIF1A (hypoxia inducible factor 1 subunit alpha): biochemical pActivity 4.9
- HPGD (15-hydroxyprostaglandin dehydrogenase): biochemical pActivity 4.85
- HSD17B10 (hydroxysteroid 17-beta dehydrogenase 10): biochemical pActivity 5.6
- KDM4E (lysine demethylase 4E): biochemical pActivity 4.85
- L3MBTL1 (L3MBTL histone methyl-lysine binding protein 1): biochemical pActivity 4.75
- LMNA (lamin A/C): biochemical pActivity 4.7
- LUXP: biochemical pActivity 4.23
- MAPT (microtubule associated protein tau): biochemical pActivity 4.85
- MMP9 (matrix metallopeptidase 9): cellular pActivity 4.63
- MTOR (mechanistic target of rapamycin kinase): cellular pActivity 4.98
- NFKB1 (nuclear factor kappa B subunit 1): biochemical pActivity 5.65
- P4HA1 (prolyl 4-hydroxylase subunit alpha 1): biochemical pActivity 4.6
- PIK3CA (phosphatidylinositol-4,5-bisphosphate 3-kinase catalytic subunit alpha): biochemical pActivity 4.48
- PMP22 (peripheral myelin protein 22): biochemical pActivity 4.12
- POLB (DNA polymerase beta): biochemical pActivity 4.4
- QPCT (glutaminyl-peptide cyclotransferase): biochemical pActivity 5.3
- RECQL (RecQ like helicase): biochemical pActivity 4.8
- SMN1 (survival of motor neuron 1, telomeric): biochemical pActivity 4.9
- TDP1 (tyrosyl-DNA phosphodiesterase 1): biochemical pActivity 4.7
- TGR: biochemical pActivity 4.8
- THPO (thrombopoietin): biochemical pActivity 5.3
- UREC: covalent; biochemical pActivity 5.13

Compound: CATECHOL
